Organism: Homo sapiens
Source: ChEA3 tissue library, all tissues
Content: genes co-expressed with the factor in samples of this tissue

Co-expressed genes (300):
NFKBIE, MAN2B1, SLC15A3, LGALS9, LAPTM5, MYO1G, TNFRSF1B, NFKB2, HLA-DRB1, CTSZ, UNC93B1, CD40, GRN, TNIP1, PIK3R5, TNFRSF14, IFI30, CH507-9B2.1, PTPN6, MSC, LILRB1, LILRB2, PILRA, CYBA, TFEB,
MYO9B, CD68, OSCAR, TRAF1, EMILIN2, LILRB4, PLEKHO2, NRROS, TYMP, FCGRT, SPI1, NINJ1, HCK, AMPD3, FERMT3, NCKAP1L, PRKCD, SIGLEC1, PIK3R6, EHD1, RHOG, TSPAN33, TCIRG1, CD4, ICAM1,
AIF1, TYROBP, PLEKHO1, SIGLEC9, LYN, STAB1, CSF1R, CCR5, RAB7B, MGAT1, NCF1C, VAV1, RIN3, CCR1, RPS6KA1, NOD2, THEMIS2, SLC2A6, RELB, LSP1, DOK3, PARVG, BCL3, ADA2, PIK3AP1,
HCLS1, SLC43A2, NCF1, PTK2B, ADPRH, LGMN, CD14, TBXAS1, TICAM1, GPR132, C1QA, C1QC, SLAMF1, STX11, LCP1, PSAP, SLAMF7, IL10RA, OGFR, HLA-DQB1, TNFSF13, ACP5, PLEK, NPL, ARAP1,
HLA-DPB1, STAT5A, HLA-DRB3, CYTH1, FTL, CSK, IRF7, CD48, SQOR, ARHGAP4, CTSB, KCNN4, TNFSF9, ITGAX, HLA-DMB, CD86, MMP19, CREG1, CYTH4, DOCK2, GPR84, CD53, FOLR2, CTSH, FNBP1,
STXBP2, TLR2, TNFAIP2, PLCB2, GMIP, CD274, RNASE1, GPSM3, CD163, RFTN1, ARHGAP30, HLA-A, RUNX3, NCF2, CD80, TAP1, ADORA2A, FGR, C5AR1, GM2A, IRF8, LILRB5, SIPA1, DPP7, SRC,
WAS, IFNGR2, FCER1G, SH3BP1, AOAH, FUCA1, CAPG, PLAUR, SEMA4A, DUSP2, GPX1, ARPC1B, RELT, TRPM2, SASH3, APOBR, EBI3, ZC3H12A, MMP9, TYK2, AP5B1, DHX58, FGD2, RAPGEF1, RNF19B,
CMKLR1, MPEG1, CTSS, ELF4, EFHD2, SYK, C3AR1, ADGRE2, CORO7, OAS2, PPP1R18, HK3, LILRB3, ARRB2, SYNGR2, FCER2, CD84, FMNL1, HLA-B, LY86, WDFY4, CEBPB, TOM1, IFI35, SIRPA,
IL1RN, DOK1, PARP10, RHBDF2, BTK, TNF, RAC2, NFKB1, SPHK1, PIM3, CNPY3, CD37, ADAM8, CYBB, NCF4, STAT6, GRAMD1A, TGFB1, NAGK, HLA-DMA, MOB3A, CD74, MX2, ARID5A, LACTB,
SLC49A3, TREM2, LILRA6, ZNF710, NCF1B, TNFRSF8, TFEC, HVCN1, ARHGAP45, GRB2, KCNK13, FCGR2B, CCL22, LY75, GNA15, DUSP5, VASP, CORO1A, TRIM25, ITGAM, KCNAB2, GNAI2, LITAF, OAS1, ADCY7,
LRRC25, NPC2, LAT2, IL4I1, MOB3C, CCDC88B, VSIG4, ANGPTL6, RILPL2, ATF5, PRMT2IP, CHST11, PPM1M, CCRL2, MX1, UBA7, ADAP2, PTAFR, SLC43A3, LAIR1, FPR3, SBNO2, FMNL3, HLA-DPA1, RNASET2,
METRNL, ELL, GRK2, TNFAIP8, TRPV2, BATF, SH3TC1, LPXN, SHKBP1, LY96, LHFPL2, CD180, PLA2G7, CTSD, IL21R, RASSF5, IFIH1, GADD45B, RASSF4, EHBP1L1, RAB20, MS4A7, NIPAL4, PFKFB3, INPP5D

Transcription factor: IRF5 (interferon regulatory factor 5)
